# Vulvar Lichen Sclerosus

Organism: Homo sapiens
Source: Enrichr library DisGeNET
Set type: genes associated with a disease
Resource: https://www.disgenet.org

Genes (11):
- DCN (decorin)
- TP53 (tumor protein p53)
- SPZ1 (spermatogenic leucine zipper 1)
- MGMT (O-6-methylguanine-DNA methyltransferase)
- IDH1 (isocitrate dehydrogenase (NADP(+)) 1)
- CDKN2A (cyclin dependent kinase inhibitor 2A)
- MIR155 (microRNA 155)
- PRSS55 (serine protease 55)
- IDH2 (isocitrate dehydrogenase (NADP(+)) 2)
- CRISP2 (cysteine rich secretory protein 2)
- THBS1 (thrombospondin 1)
